combined oxidative phosphorylation deficiency 22
Rattus norvegicus, Alliance of Genome Resources disease annotations

A combined oxidative phosphorylation deficiency that has material basis in homozygous or compound heterozygous mutation in the ATP5A1 gene on chromosome 18q21.1.

Identifier: DOID:0111498
Synonyms: COXPD22
Parent terms: is a autosomal recessive disease; is a combined oxidative phosphorylation deficiency
Evidence codes: IEA electronic annotation

Associated genes (1):
- Atp5f1a (ATP synthase F1 subunit alpha): implicated via orthology, IEA based on ATP5F1A (Hsa)
